# NONHSAG043792

Organism: Homo sapiens
Source: miEAA, NPInter mature

microRNAs (9):
- hsa-miR-129-5p
- hsa-miR-133b
- hsa-miR-144-3p
- hsa-miR-204-3p
- hsa-miR-211-3p
- hsa-miR-374c-5p
- hsa-miR-409-5p
- hsa-miR-582-3p
- hsa-miR-655-3p
